Structure: genital swelling
Species: Mus musculus
Database: Alliance of Genome Resources curated wild-type expression
Identifier: EMAPA:30074
Parent terms: part of reproductive system
Aspect: anatomical structure

Genes expressed here (74):
- Alyref (Aly/REF export factor): (TS17, RNA in situ) PMID:24146773
- Apcdd1 (adenomatosis polyposis coli down-regulated 1): (TS17, RNA in situ) PMID:20510229
- Atrx (ATRX, chromatin remodeler): (TS17, RNA in situ) PMID:21672208
- Axin2 (axin 2): (TS18, RNA in situ) PMID:24479159
- Cdh1 (cadherin 1): (TS18, immunohistochemistry) PMID:25968320
- Col19a1 (collagen, type XIX, alpha 1): (TS17, RNA in situ)
- Crabp1 (cellular retinoic acid binding protein I): (TS17, immunohistochemistry) PMID:7780180
- Ctbp2 (C-terminal binding protein 2): (TS17, RNA in situ) PMID:24146773
- Dkk1 (dickkopf WNT signaling pathway inhibitor 1): (TS17, RNA in situ) PMID:20510229; (TS17, RNA in situ)
- Dlx1 (distal-less homeobox 1): (TS17, RNA in situ) PMID:20510229
- Dlx5 (distal-less homeobox 5): (TS17, RNA in situ) PMID:20510229; (TS17, RNA in situ) PMID:24146773
- Dlx6os1 (distal-less homeobox 6, opposite strand 1): (TS17, RNA in situ) PMID:20510229
- Etv5 (ets variant 5): (TS17, RNA in situ) PMID:24146773
- Evx2 (even-skipped homeobox 2): (TS17, RNA in situ) PMID:24146773
- Fgf8 (fibroblast growth factor 8): (TS17, RNA in situ) PMID:12074550
- Foxa1 (forkhead box A1): (TS17, RNA in situ) PMID:32645357
- Foxa2 (forkhead box A2): (TS17, RNA in situ) PMID:32645357
- Frzb (frizzled-related protein): (TS17, RNA in situ); (TS17, RNA in situ) PMID:20510229
- Fus (fused in sarcoma): (TS17, RNA in situ) PMID:24146773
- Gadd45g (growth arrest and DNA-damage-inducible 45 gamma): (TS17, RNA in situ) PMID:21843656
- Gata2 (GATA binding protein 2): (TS17, RNA in situ) PMID:24146773
- Gja1 (gap junction protein, alpha 1): (TS17, RNA in situ) PMID:20510229
- Gjb2 (gap junction protein, beta 2): (TS17, RNA in situ) PMID:20510229
- Gli1 (GLI-Kruppel family member GLI1): (TS17, RNA in situ) PMID:24146773
- Glis1 (GLIS family zinc finger 1): (TS17, RNA in situ) PMID:12042312
- Hoxd10 (homeobox D10): (TS17, RNA in situ) PMID:24146773
- Hoxd12 (homeobox D12): (TS17, RNA in situ) PMID:24146773
- Hoxd4 (homeobox D4): (TS17, RNA in situ) PMID:24146773
- Id3 (inhibitor of DNA binding 3): (TS17, RNA in situ) PMID:24146773
- Ing3 (inhibitor of growth family, member 3): (TS17, RNA in situ) PMID:24146773
- Isl1 (ISL1 transcription factor, LIM/homeodomain): (TS17, RNA in situ) PMID:24146773
- Jarid2 (jumonji and AT-rich interaction domain containing 2): (TS17, RNA in situ) PMID:24146773
- Kitl (kit ligand): (TS17, RT-PCR) PMID:21998739
- Krt5 (keratin 5): (TS17, RNA in situ) PMID:20510229
- Lef1 (lymphoid enhancer binding factor 1): (TS17, RNA in situ); (TS17, RNA in situ) PMID:24146773; 1 more
- Lmo4 (LIM domain only 4): (TS17, RNA in situ) PMID:24146773
- Magel2 (MAGE family member L2): (TS17, RNA in situ) PMID:10915770
- Meis1 (Meis homeobox 1): (TS17, RNA in situ) PMID:24146773
- Mllt3 (myeloid/lymphoid or mixed-lineage leukemia; translocated to, 3): (TS17, RNA in situ) PMID:24146773
- Msx1 (msh homeobox 1): (TS17, RNA in situ) PMID:20510229
- Msx2 (msh homeobox 2): (TS17, RNA in situ) PMID:20510229
- Mup1 (major urinary protein 1): (TS17, RNA in situ) PMID:20510229
- Ncor2 (nuclear receptor co-repressor 2): (TS17, RNA in situ) PMID:24146773
- Nop2 (NOP2 nucleolar protein): (TS17, RNA in situ) PMID:24146773
- Osr2 (odd-skipped related 2): (TS17, RNA in situ) PMID:20510229
- Otx2 (orthodenticle homeobox 2): (TS17, RNA in situ) PMID:24146773
- Pdlim4 (PDZ and LIM domain 4): (TS17, RNA in situ) PMID:24146773
- Pitx1 (paired-like homeodomain transcription factor 1): (TS17, RNA in situ) PMID:9186059
- Prdm1 (PR domain containing 1, with ZNF domain): (TS17, RNA in situ) PMID:20510229; (TS17, RNA in situ); 1 more
- Prrx1 (paired related homeobox 1): (TS17, RNA in situ) PMID:24146773
- Runx1t1 (RUNX1 translocation partner 1): (TS17, RNA in situ) PMID:24146773
- Ruvbl1 (RuvB-like AAA ATPase 1): (TS17, RNA in situ) PMID:24146773
- Sall4 (spalt like transcription factor 4): (TS17, knock-in reporter) PMID:30401915; (TS17, RNA in situ) PMID:24146773; 1 more
- Shh (sonic hedgehog signaling molecule): (TS17, RNA in situ) PMID:12074550
- Shox2 (SHOX homeobox 2): (TS17, RNA in situ) PMID:20510229; (TS17, RNA in situ)
- Six1 (sine oculis-related homeobox 1): (TS17, RNA in situ) PMID:24146773
- Smarca4 (SWI/SNF related, matrix associated, actin dependent regulator of chromatin, subfamily a, member 4): (TS17, RNA in situ) PMID:24146773
- Sohlh2 (spermatogenesis and oogenesis specific basic helix-loop-helix 2): (TS17, RNA in situ) PMID:24146773
- Sostdc1 (sclerostin domain containing 1): (TS17, RNA in situ) PMID:20510229; (TS17, RNA in situ)
- Sp8 (trans-acting transcription factor 8): (TS17, RNA in situ) PMID:24146773
- Spic (Spi-C transcription factor (Spi-1/PU.1 related)): (TS17, RNA in situ) PMID:24146773
- Taf1 (TATA-box binding protein associated factor 1): (TS17, RNA in situ) PMID:24146773
- Tbx18 (T-box18): (TS17, RNA in situ) PMID:24146773
- Tbx3 (T-box 3): (TS17, RNA in situ) PMID:24146773
- Tbx4 (T-box 4): (TS17, RNA in situ) PMID:21932311
- Tfap2b (transcription factor AP-2 beta): (TS17, RNA in situ) PMID:20510229
- Tle5 (TLE family member 5, transcriptional modulator): (TS17, RNA in situ) PMID:24146773
- Trim71 (tripartite motif-containing 71): (TS17, immunohistochemistry) PMID:20824311
- Wif1 (Wnt inhibitory factor 1): (TS17, RNA in situ) PMID:20510229
- Wnt3 (WNT family member 3): (TS17, RNA in situ) PMID:24852367
- Wnt5a (WNT family member 5A): (TS17, RNA in situ); (TS17, RNA in situ) PMID:20510229
- Wnt9b (WNT family member 9B): (TS17, RNA in situ) PMID:24852367
- Ybx1 (Y box protein 1): (TS17, RNA in situ) PMID:24146773
- Zfp219 (zinc finger protein 219): (TS17, RNA in situ) PMID:24146773
